# intraciliary transport particle

Organism: Bos taurus
Source: Gene Ontology annotations
Aspect: cellular component
Evidence codes: IBA biological aspect of ancestor; IEA electronic annotation

A nonmembrane-bound oligomeric protein complex that participates in bidirectional transport of molecules (cargo) along axonemal microtubules.

Genes annotated directly (1):
- IFT20 (intraflagellar transport 20): part of, IBA

Genes annotated directly: part of, IEA (8):
IFT88, IFT70B, A0ABI0NV25, IFT81, IFT25, IFT22, IFT80, IFT70A

Further genes annotated to more specific terms (16):
IFT54, IFT140, IFT56, G3N118, IFT27, IFT52, IFT43, WDR35, IFT46, IFT122, IFT172, IFT74, WDR19, IFT57, UBXN10, TTC21B

Identifier: GO:0030990
Synonyms: intraflagellar transport complex; intraflagellar transport particle
Parent terms: is a protein-containing complex
Child terms with annotated genes: intraciliary transport particle A (15); intraciliary transport particle B (18)
